# GOBP_GOLGI_TO_PLASMA_MEMBRANE_TRANSPORT

Organism: Homo sapiens
Source: MSigDB 2026.2.Hs, GO biological process

Golgi to plasma membrane transport

Members (70):
- ACSL3 (acyl-CoA synthetase long chain family member 3)
- ALDH7A1 (aldehyde dehydrogenase 7 family member A1)
- AMN (amnion associated transmembrane protein)
- ANK3 (ankyrin 3)
- ANXA13 (annexin A13)
- ARFGEF2 (ARF guanine nucleotide exchange factor 2)
- ARFRP1 (ARF related protein 1)
- ARL3 (ARF like GTPase 3)
- ATP2C1 (ATPase secretory pathway Ca2+ transporting 1)
- BBS1 (Bardet-Biedl syndrome 1)
- BBS2 (Bardet-Biedl syndrome 2)
- BLZF1 (basic leucine zipper nuclear factor 1)
- CCDC22 (CCC complex scaffolding subunit CCDC22)
- CCDC93 (CCC complex scaffolding subunit CCDC93)
- CEP19 (centrosomal protein 19)
- CLN3 (CLN3 lysosomal/endosomal transmembrane protein, battenin)
- CNST (consortin, connexin sorting protein)
- COMMD1 (copper metabolism domain containing 1)
- CSK (C-terminal Src kinase)
- EXOC1 (exocyst complex component 1)
- EXOC2 (exocyst complex component 2)
- EXOC4 (exocyst complex component 4)
- EXOC6 (exocyst complex component 6)
- EXOC6B (exocyst complex component 6B)
- EXOC8 (exocyst complex component 8)
- GGA1 (golgi associated, gamma adaptin ear containing, ARF binding protein 1)
- GGA2 (golgi associated, gamma adaptin ear containing, ARF binding protein 2)
- GGA3 (golgi associated, gamma adaptin ear containing, ARF binding protein 3)
- GOLGA4 (golgin A4)
- GOLGA7 (golgin A7)
- GOLPH3 (golgi phosphoprotein 3)
- GOLPH3L (golgi phosphoprotein 3 like)
- GOPC (golgi associated PDZ and coiled-coil motif containing)
- KIF13A (kinesin family member 13A)
- KRT18 (keratin 18)
- LLGL1 (LLGL scribble cell polarity complex component 1)
- LLGL2 (LLGL scribble cell polarity complex component 2)
- LYPLA1 (lysophospholipase 1)
- LYPLAL1 (lysophospholipase like 1)
- MACF1 (microtubule actin crosslinking factor 1)
- NSF (N-ethylmaleimide sensitive factor, vesicle fusing ATPase)
- OPTN (optineurin)
- OSBPL5 (oxysterol binding protein like 5)
- PHAF1 (phagophore assembly factor 1)
- PKDCC (protein kinase domain containing, cytoplasmic)
- PREPL (prolyl endopeptidase like)
- RAB10 (RAB10, member RAS oncogene family)
- RAB11A (RAB11A, member RAS oncogene family)
- RAB11FIP3 (RAB11 family interacting protein 3)
- RAB13 (RAB13, member RAS oncogene family)
- RAB26 (RAB26, member RAS oncogene family)
- RAB31 (RAB31, member RAS oncogene family)
- RAB34 (RAB34, member RAS oncogene family)
- RAB3IP (RAB3A interacting protein)
- RABEP1 (rabaptin, RAB GTPase binding effector protein 1)
- RACK1 (receptor for activated C kinase 1)
- RSC1A1
- SEC16A (SEC16 homolog A, endoplasmic reticulum export factor)
- SORT1 (sortilin 1)
- SPTBN1 (spectrin beta, non-erythrocytic 1)
- STEAP2 (STEAP2 metalloreductase)
- STXBP5 (syntaxin binding protein 5)
- STXBP5L (syntaxin binding protein 5L)
- SYS1 (SYS1 golgi trafficking protein)
- TM9SF4 (transmembrane 9 superfamily member 4)
- VAMP2 (vesicle associated membrane protein 2)
- VAMP4 (vesicle associated membrane protein 4)
- VAMP5 (vesicle associated membrane protein 5)
- VAMP7 (vesicle associated membrane protein 7)
- VPS35L (VPS35 endosomal protein sorting factor like)

Exact source: GO:0006893
